microRNA set: hsa circ 0000977
Species: Homo sapiens
Database: miEAA, NPInter mature

microRNAs (1):
hsa-miR-874-3p
